TLK1 (Homo sapiens): relations recorded in curated interaction databases

TLK1 interacts with ABHD14B (IntAct/BioGRID) [PMID 32707033]; ACTC1 (BioGRID) [PMID 30890647]; ASF1A (IntAct/BioGRID/HPRD) [PMID 11470414, 12660173, 16189514, 17940067, 28514442, 33961781 and 1 more]; ASF1B (IntAct/BioGRID/HPRD) [PMID 11470414, 17353931, 28514442, 33961781]; AURKA (BioGRID) [PMID 17940067]; AURKB (BioGRID) [PMID 31586073]; BATF3 (IntAct/BioGRID) [PMID 28514442, 33961781]; BEND7 (IntAct/BioGRID) [PMID 32296183]; CHEK1 (BioGRID/HPRD) [PMID 12660173, 12955071]; CUL4A (BioGRID) [PMID 30945288]; DDA1 (BioGRID) [PMID 37689310]; DDIT3 (BioGRID) [PMID 33961781]; DPPA4 (IntAct/BioGRID) [PMID 32296183]; DYNLL1 (IntAct/BioGRID) [PMID 20360068, 26496610, 32707033, 33961781, 35271311]; DYNLL2 (IntAct/BioGRID) [PMID 32296183, 32707033, 33961781, 35271311]; ELAVL1 (BioGRID) [PMID 19322201]; FMR1 (IntAct) [PMID 31413325]; GPRASP3 (IntAct/BioGRID) [PMID 32296183]; H1-1 (HPRD) [PMID 10523312]; H3C1 (IntAct/BioGRID) [PMID 29568061]; H3C10 (IntAct/BioGRID) [PMID 29568061]; H3C11 (IntAct/BioGRID) [PMID 29568061]; H3C12 (IntAct/BioGRID) [PMID 29568061]; H3C2 (IntAct/BioGRID) [PMID 29568061]; H3C3 (IntAct/BioGRID) [PMID 29568061].
TLK1 interacts with H3C4 (IntAct/BioGRID) [PMID 29568061]; H3C6 (IntAct/BioGRID) [PMID 29568061]; H3C7 (IntAct/BioGRID) [PMID 29568061]; H3C8 (IntAct/BioGRID) [PMID 29568061]; HIRA (BioGRID) [PMID 33961781]; HLF (IntAct/BioGRID) [PMID 28514442, 33961781]; HNRNPL (BioGRID) [PMID 28611215]; INPP1 (BioGRID) [PMID 22939629]; IPO7 (HPRD) [PMID 10523312]; LHX2 (IntAct/BioGRID) [PMID 32296183]; LUZP4 (IntAct/BioGRID) [PMID 25416956]; MAPK3 (IntAct/BioGRID) [PMID 32707033]; MBP (BioGRID/HPRD) [PMID 10523312, 12955071]; MDC1 (IntAct) [PMID 29656893]; NBN (BioGRID) [PMID 12955071]; NFATC2 (BioGRID) [PMID 27637333]; PAX6 (IntAct/BioGRID) [PMID 32296183]; PINX1 (IntAct/BioGRID) [PMID 32296183]; PML (BioGRID) [PMID 34795231]; PPP1CB (IntAct/BioGRID) [PMID 27173435]; PTPN11 (IntAct/BioGRID) [PMID 27229929, 32296183]; RAD9A (BioGRID) [PMID 24376897]; RELCH (IntAct/BioGRID) [PMID 27173435]; SNAP23 (IntAct/HPRD) [PMID 10588641]; SNRNP40 (BioGRID) [PMID 37689310].
TLK1 interacts with SPATA1 (IntAct/BioGRID) [PMID 28514442, 33961781]; TFCP2 (IntAct/BioGRID) [PMID 32296183]; TLK2 (IntAct/BioGRID) [PMID 10523312, 28514442, 32707033, 33323470, 33961781, 35271311]; TNNT1 (BioGRID) [PMID 33961781]; TOP3B (BioGRID) [PMID 35748872]; TP53BP1 (IntAct/BioGRID) [PMID 29656893]; TPM3 (BioGRID) [PMID 25416956]; TRAF3IP1 (IntAct) [PMID 31413325]; UBE3C (IntAct/BioGRID) [PMID 21988832]; UHRF2 (BioGRID) [PMID 27114453]; XPO7 (BioGRID) [PMID 22939629]; YAF2 (IntAct/BioGRID) [PMID 32296183]; YWHAE (IntAct/BioGRID) [PMID 20936779]; ZNF655 (IntAct/BioGRID) [PMID 32296183]; ZNF773 (IntAct/BioGRID) [PMID 32296183]; ZNF829 (IntAct/BioGRID) [PMID 32296183]; ZRANB1 (BioGRID) [PMID 35944360]; ZSCAN22 (IntAct/BioGRID) [PMID 32296183].